microRNA set: radial glia guided migration of cerebellar granule cell (GO:0021933)
Species: Homo sapiens
Database: miEAA, GO Annotations indirect mature

microRNAs (3):
hsa-miR-26b-5p hsa-miR-335-5p hsa-miR-512-5p
